hsa-miR-4686
Homo sapiens, Harmonizome dataset TargetScan Predicted Conserved microRNA Targets

Link: http://www.targetscan.org/cgi-bin/targetscan/vert_70/targetscan.cgi?mirg=hsa-miR-4686
Set type: microRNA
Association: target gene-microRNA associations predicted using conserved miRNA seed sequences
Measurement: association by computational motif search

Genes (210):
LRRC42, BIVM, PDZK1, PDXDC1, DRAM2, SPAST, RCE1, HPSE, C9orf72, PDE4D, MARCHF3, HOXC8, PDIA4, SLF2, GREM1, FSTL5, FSD1L, USF3, KRT6A, USP8, TMEM167B, NFX1, NIPSNAP2, MBD1, ZFPM2,
ESCO1, C2CD3, FZD3, CPM, RAP2C, UBE4A, PRNP, CARD6, PKHD1, ANGEL2, GFPT2, ADCYAP1, TRIM67, C21orf91, FAM161B, CHCHD7, RAB21, SOX9, NR3C2, EFCAB13, PTCH1, RAP1A, IL10, KLHDC3, ELOC,
EIF4EBP1, USP48, ERI1, ADGRA2, KIF3A, AEBP2, LRP6, C1QL3, RAI2, TIGD6, VAPA, PFKFB3, ANKRD6, OPALIN, PLEKHA8, SFRP1, RAB3B, SERINC5, PIK3R3, TBC1D22B, RNF182, RMI2, SMAD2, CDC50B, IREB2,
CKAP4, WDFY1, NEUROD6, ZFAND5, EPOP, FKBP1A, DLGAP1, ADAM17, ZC3H12C, FGD4, FBXO9, FUZ, ARID2, RAVER2, MPZL1, PRCD, ANKRD28, ENOSF1, APLP2, MAP4K4, USP27X, NKRF, FGF5, RAD23B, ZEB1,
UBE3A, JARID2, STRN, DIS3, ATP2A2, RC3H1, MLH3, NRXN2, ACVR2B, EIF5, ETS1, WSB1, SENP5, MORN4, SOX4, ZDHHC2, OSER1, SEC63, AGFG1, KCTD16, HNRNPA2B1, TCF7L2, RNF169, IQSEC1, MEGF11,
COPG2, PID1, SMARCAD1, CNBP, RAB8B, SYT9, CALCR, CACNB2, USB1, DNAJC21, BUB3, DHX33, SERTAD4, PDE4DIP, ATAD2B, SDC4, RAC2, WNT2, ST8SIA2, MXD1, GABARAPL1, CDKAL1, MAML3, RLIM, RAB14,
NCAM1, POPDC1, EML6, PAPPA, EVI5, TNS2, ZNF831, PDE7B, BRSK1, RUNX1T1, RGS7BP, PCYOX1, EEIG2, THRB, POMT2, WNT5A, PRR14L, SREK1IP1, PRTG, NRAS, CTIF, BACH2, CACNA1E, BMP8B, EBF1,
IGF2BP1, MAPK1IP1L, THSD7A, LCOR, DCX, CBFA2T2, ONECUT2, PGRMC2, PHIP, PDCD6IP, EFCAB14, UBN2, POU2F1, OSTM1, MLLT6, VGLL3, INO80D, ZMYM2, LZTS3, HLCS, PTGR3, CREB5, ABHD2, KDM5A, SORT1,
SIK2, GSK3B, ADGRL1, ADCYAP1R1, SLC1A2, PHF14, TLCD2, VANGL1, FMNL3, RBM8A
